Organism: Dictyostelium discoideum
Source: Gene Ontology annotations
Aspect: molecular function
Evidence codes: IBA biological aspect of ancestor; IEA electronic annotation

Genes annotated directly (4):
- DDB_G0292878 (hypothetical protein): enables, IEA
- DDB_G0293308 (hypothetical protein): enables, IBA
- tbcB (tubulin folding cofactor B): enables, IEA
- tbcE (tubulin binding cofactor E): enables, IBA

GO term: alpha-tubulin binding
Binding to the microtubule constituent protein alpha-tubulin.
Identifier: GO:0043014
Synonyms: alpha tubulin binding
Parent terms: is a tubulin binding
